Abnormal Occipital Bone Morphology MP:0005269
Mus musculus, Enrichr library MGI Mammalian Phenotype Level 4 2024

Set type: genes associated with a phenotype
Resource: http://www.informatics.jax.org/

Genes (23):
Cdx1, Cpap, Crebbp, Disp1, Dlx5, Fgf9, Fgfr3, Fgfrl1, Flnb, Foxc1, Foxn3, Gja1, Hspg2, Kat6b, Mks1, MORC2, Nog, Pcgf2, Pgap1, Phc1, Pign, Sh3pxd2a, Tbx15
